GO term: female gamete generation
Species: Mus musculus
Database: Gene Ontology annotations
Description: Generation of the female gamete; specialised haploid cells produced by meiosis and along with a male gamete takes part in sexual reproduction.
Identifier: GO:0007292
Parent terms: is a gamete generation
Child terms with annotated genes: female meiotic nuclear division (51); vitellogenesis (4); ovulation (20); oogenesis (107)
Aspect: biological process
Evidence codes: IEA electronic annotation; IEP expression pattern; IMP mutant phenotype; NAS non-traceable author statement

Genes annotated directly (12):
- Atm (ataxia telangiectasia mutated): acts upstream of or within, IMP PMID:15640358
- Dcaf13 (DDB1 and CUL4 associated factor 13): involved in, IEA
- Dmc1 (DNA meiotic recombinase 1): involved in, IEA
- Hrob (homologous recombination factor with OB-fold): involved in, IMP PMID:31467087
- M1ap (meiosis 1 associated protein): involved in, IEP PMID:16881047
- Magoh (mago homolog, exon junction complex core component): involved in, NAS PMID:9272960
- Mcm8 (minichromosome maintenance 8 homologous recombination repair factor): involved in, IMP PMID:22771120
- Mcm9 (minichromosome maintenance 9 homologous recombination repair factor): involved in, IMP PMID:22771120
- Msh4 (mutS homolog 4): acts upstream of or within, IMP PMID:10809667
- Msh5 (mutS homolog 5): acts upstream of or within, IMP PMID:15640358
- Prdm9 (PR domain containing 9): involved in, IMP PMID:29478809
- Spo11 (SPO11 initiator of meiotic double stranded breaks): involved in, IEA

Further genes annotated to more specific terms (160):
Ptk2b, Ereg, Sohlh1, Ndc80, Lsm14b, Npm2, Pgr, Ptx3, Ctnnb1, Nppc, Trip13, Meioc, Cntrl, Spin1, Mettl3, Tdrd7, Rec8, Ddb1, Rbm46, Ybx2, Gpr149, Dmrt1, Spire2, Rps6ka2, Nos3,
Wnt4, Alms1, Pld6, Trim75, Mei1, Hsf2bp, Ptn, Mei4, Ubb, Ska1, Cenpe, Etv6, Wee2, Nanos2, Zp3, Aurka, Terb2, Tdrkh, Cdc25b, Zglp1, Aspm, Majin, Oog1, Iho1, Ska3,
Gas2, Bcas2, Tut4, Mmp19, Kmt2d, Sos1, Nanos1, Edn2, Ercc1, Hsf1, Ttk, Zar1, Zfx, Ythdc2, Pabpc1l, Pla2g4a, Pde4d, Meiob, Insl3, Ddx20, Brme1, Ncaph, Adrm1, Rps6, Nrip1,
Mdk, Mastl, Ncaph2, Ccnb1, Sohlh2, Sycp3, Oosp2, Adamts1, Pten, Stra8, Foxo3, Sirt1, Washc5, Hexb, Orc4, Afp, Piwil2, Zfp830, Mmp2, Kash5, Src, Hormad1, Spire1, Fbxo5, Marf1,
Pde3a, Wapl, Top2a, Dazl, Agt, Bmpr1b, Bcl2, Tut7, Npr2, Tdrd1, Hpgd, Ihh, Ska2, Plcb1, Meikin, Fancb, Mcmdc2, Ccnb2, Mlh3, Cenpv, Oas1d, Brca2, 4930447C04Rik, Kat8, Zmiz1,
Tdrd6, Mos, Sgo2a, Washc1, Tdrd5, Tm9sf5, Edn1, Ppp2r1a, Meiosin, Akt1, Fosl1, Spdya, Sebox, Ednra, Ezhip, Lep, Ythdc1, Immp2l, Mlh1, Rec114, Gdf9, Tnfaip6, Sycp2, Ythdf2, Plk1,
Rxfp2, Zar1l, Inhbb, Septin1, Rab24, Nanos3, Lgr5, Asb7, Fmn2, Amh
